RTL8C (Homo sapiens): relations recorded in curated interaction databases

RTL8C interacts with ABL1 (IntAct) [PMID 17474147]; APOL2 (IntAct/BioGRID) [PMID 26496610]; APP (BioGRID) [PMID 21832049]; AQP3 (BioGRID) [PMID 33961781]; B3GAT1 (BioGRID) [PMID 33961781]; C3AR1 (IntAct/BioGRID) [PMID 28514442]; C4BPB (IntAct/BioGRID) [PMID 26186194, 28514442]; CCDC102B (IntAct/BioGRID) [PMID 32296183]; CD80 (BioGRID) [PMID 33961781]; CDKN2B (IntAct/BioGRID) [PMID 32296183]; CHRNB2 (BioGRID) [PMID 33961781]; CLUAP1 (BioGRID) [PMID 29615496]; CUL3 (BioGRID) [PMID 35563538]; DCAF15 (BioGRID) [PMID 31452512]; FCGR3A (BioGRID) [PMID 33961781]; GLMP (IntAct/BioGRID) [PMID 28514442, 33961781]; GPANK1 (IntAct/BioGRID) [PMID 32296183]; HLA-DRA (BioGRID) [PMID 33961781]; HLA-E (IntAct/BioGRID) [PMID 26186194, 28514442]; ICAM1 (IntAct/BioGRID) [PMID 28514442]; KIR2DS3 (BioGRID) [PMID 33961781]; KLK15 (BioGRID) [PMID 33961781]; LMO2 (IntAct/BioGRID) [PMID 32296183]; MAGEA8 (BioGRID) [PMID 33961781]; MGARP (BioGRID) [PMID 33961781].
RTL8C interacts with NPTN (BioGRID) [PMID 33961781]; NPY2R (IntAct/BioGRID) [PMID 28514442, 33961781]; OPRL1 (BioGRID) [PMID 33961781]; OTC (IntAct/BioGRID) [PMID 28514442, 33961781]; PDCD1 (IntAct/BioGRID) [PMID 28514442, 33961781]; PEG10 (IntAct/BioGRID) [PMID 25416956, 26186194, 28514442, 32296183, 33961781]; REL (IntAct/BioGRID) [PMID 32296183]; RLN1 (BioGRID) [PMID 33961781]; RXYLT1 (IntAct/BioGRID) [PMID 28514442]; RYBP (IntAct) [PMID 34316702]; SAMD11 (IntAct/BioGRID) [PMID 32296183]; SCGB2A2 (BioGRID) [PMID 33961781]; SERPINA7 (IntAct/BioGRID) [PMID 26186194, 28514442]; SKA3 (IntAct/BioGRID) [PMID 26496610]; SLC15A1 (IntAct/BioGRID) [PMID 28514442, 33961781]; SLC22A4 (BioGRID) [PMID 33961781]; TACR3 (BioGRID) [PMID 33961781]; THTPA (IntAct/BioGRID) [PMID 28514442, 33961781]; TIPARP (BioGRID) [PMID 35439318]; TMEM106A (BioGRID) [PMID 33961781]; TREM1 (BioGRID) [PMID 33961781]; UBC (BioGRID) [PMID 28190767]; UBQLN1 (IntAct/BioGRID/HPRD) [PMID 16713569, 25416956, 32296183]; UBQLN2 (IntAct/BioGRID) [PMID 32296183].